Gene list: PMC3466514 F1
Species: Homo sapiens
Database: Enrichr library PFOCR Pathways 2023
Study: PMC3466514
Set type: genes read from a pathway figure of a published paper
Resource: https://pfocr.wikipathways.org/

Genes (9):
- EGF (epidermal growth factor)
- EGFR (epidermal growth factor receptor)
- ERBB2 (erb-b2 receptor tyrosine kinase 2)
- IGF1R (insulin like growth factor 1 receptor)
- IRS1 (insulin receptor substrate 1)
- PDK1 (pyruvate dehydrogenase kinase 1)
- PTEN (phosphatase and tensin homolog)
- TGFA (transforming growth factor alpha)
- TSC1 (TSC complex subunit 1)
